# Sezary's disease

Organism: Homo sapiens
Source: Rat Genome Database disease ontology annotations
Evidence codes: EXP inferred from experiment; IAGP association of genotype and phenotype; IEP expression pattern

A form of cutaneous T-cell lymphoma manifested by generalized exfoliative ERYTHRODERMA; PRURITUS; peripheral lymphadenopathy, and abnormal hyperchromatic mononuclear (cerebriform) cells in the skin, LYMPH NODES, and peripheral blood (Sezary cells).

Genes annotated directly (27):
- CDKN2A (cyclin dependent kinase inhibitor 2A): EXP from CTD PMID:26551670
- SMARCA4 (SWI/SNF related BAF chromatin remodeling complex subunit ATPase 4): EXP from CTD PMID:26551667
- IL2RG (interleukin 2 receptor subunit gamma): EXP from CTD PMID:26551670
- RB1 (RB transcriptional corepressor 1): EXP from CTD PMID:26551667
- PRKG1 (protein kinase cGMP-dependent 1): EXP from CTD PMID:26551667
- MAPK1 (mitogen-activated protein kinase 1): EXP from CTD PMID:26551667
- ZEB1 (zinc finger E-box binding homeobox 1): EXP from CTD PMID:26551670
- KMT2C (lysine methyltransferase 2C): EXP from CTD PMID:26551667
- TET2 (tet methylcytosine dioxygenase 2): EXP from CTD PMID:26551667
- CDKN1B (cyclin dependent kinase inhibitor 1B): EXP from CTD PMID:26551667
- CCR4 (C-C motif chemokine receptor 4): EXP from CTD PMID:26551670
- RPS6KA1 (ribosomal protein S6 kinase A1): EXP from CTD PMID:26551670
- BRD9 (bromodomain containing 9): EXP from CTD PMID:26551667
- ARID1A (AT-rich interaction domain 1A): EXP from CTD PMID:26551670
- BCL10 (BCL10 immune signaling adaptor): IAGP from ClinVar
- PLCG1 (phospholipase C gamma 1): EXP from CTD PMID:26551670
- TNFRSF1B (TNF receptor superfamily member 1B): EXP from CTD PMID:26258847
- STAT4 (signal transducer and activator of transcription 4): IEP PMID:16403914
- DNMT3A (DNA methyltransferase 3 alpha): EXP from CTD PMID:26551667
- BRAF (B-Raf proto-oncogene, serine/threonine kinase): EXP from CTD PMID:26551667
- IL32 (interleukin 32): EXP from CTD PMID:26551670
- KMT2D (lysine methyltransferase 2D): EXP from CTD PMID:26551667
- CARD11 (caspase recruitment domain family member 11): EXP from CTD PMID:26551667
- PTEN (phosphatase and tensin homolog): EXP from CTD PMID:26551667
- CREBBP (CREB binding lysine acetyltransferase): EXP from CTD PMID:26551667
- CHD3 (chromodomain helicase DNA binding protein 3): EXP from CTD PMID:26551667
- TP53 (tumor protein p53): EXP from CTD PMID:26551667

Identifier: DOID:8541
Synonyms: Sezary's lymphoma; Sezary disease; Sezary erythroderma; Sezary Lymphoma; Sezary syndrome
Parent terms: is a primary cutaneous T-cell non-Hodgkin lymphoma
